RELL1 (Homo sapiens): relations recorded in curated interaction databases

RELL1 interacts with ARF6 (BioGRID) [PMID 34079125, 35844135]; ARL13B (BioGRID) [PMID 35844135]; ARL14 (BioGRID) [PMID 35844135]; ARL4C (BioGRID) [PMID 35844135]; ARL5A (BioGRID) [PMID 35844135]; ATP5F1B (IntAct/BioGRID) [PMID 28514442, 33961781]; ATP5IF1 (BioGRID) [PMID 33961781]; ATP5PB (BioGRID) [PMID 33961781]; BET1 (IntAct/BioGRID) [PMID 29568061]; C11orf52 (BioGRID) [PMID 34079125]; CA9 (BioGRID) [PMID 28692057]; CAV1 (BioGRID) [PMID 34079125]; CDC42 (BioGRID) [PMID 31871319]; CDH1 (BioGRID) [PMID 25468996]; CERS2 (IntAct/BioGRID) [PMID 28514442]; CTDSPL (IntAct/BioGRID) [PMID 27880917]; CTNNA3 (IntAct/BioGRID) [PMID 28514442]; CXADR (BioGRID) [PMID 34079125]; DIRAS3 (BioGRID) [PMID 34079125]; DNAJC5 (BioGRID) [PMID 33957083]; FGFR4 (IntAct/BioGRID) [PMID 35384245]; GJA1 (BioGRID) [PMID 34079125]; GJD3 (BioGRID) [PMID 34079125]; HRAS (BioGRID) [PMID 30639242]; ICMT (BioGRID) [PMID 33961781].
RELL1 interacts with KCNJ2 (IntAct) [PMID 32541000]; KDSR (IntAct/BioGRID) [PMID 28514442, 33961781]; KRAS (IntAct/BioGRID) [PMID 30194290, 30639242, 34079125]; LAMP1 (IntAct/BioGRID) [PMID 29568061, 34079125]; LAMP2 (BioGRID) [PMID 34079125]; LAMP3 (BioGRID) [PMID 34079125]; LAMTOR1 (BioGRID) [PMID 34079125]; LYN (BioGRID) [PMID 34079125]; MARCKS (BioGRID) [PMID 34079125]; MGAT1 (IntAct/BioGRID) [PMID 28514442, 33961781]; NRAS (IntAct/BioGRID) [PMID 30194290, 30639242]; OXSR1 (IntAct/BioGRID/HPRD) [PMID 16389068, 28514442, 33961781]; PDE2A (BioGRID) [PMID 33087821]; RAB2A (BioGRID) [PMID 34079125]; RAB35 (BioGRID) [PMID 34079125]; RAB5C (BioGRID) [PMID 34079125]; RABL3 (IntAct/BioGRID) [PMID 28514442]; RAC1 (BioGRID) [PMID 31871319]; RAC2 (BioGRID) [PMID 31871319]; RAC3 (BioGRID) [PMID 31871319]; RELL2 (HPRD) [PMID 16389068]; RELT (HPRD) [PMID 16389068]; RHOA (BioGRID) [PMID 31871319]; RHOB (BioGRID) [PMID 31871319, 34079125]; RHOC (BioGRID) [PMID 31871319].
RELL1 interacts with RHOD (BioGRID) [PMID 31871319]; RHOF (BioGRID) [PMID 31871319]; RHOG (BioGRID) [PMID 31871319]; RHOH (BioGRID) [PMID 31871319]; RHOJ (BioGRID) [PMID 31871319]; RHOQ (BioGRID) [PMID 31871319]; RHOU (BioGRID) [PMID 31871319]; RND2 (BioGRID) [PMID 31871319]; RND3 (BioGRID) [PMID 31871319]; SNX18 (IntAct/BioGRID) [PMID 28514442, 33961781]; STK39 (IntAct/BioGRID) [PMID 28514442, 33961781]; STX7 (BioGRID) [PMID 34079125]; TCAF2 (IntAct/BioGRID) [PMID 28514442, 33961781]; TGOLN2 (IntAct/BioGRID) [PMID 29568061]; TH (IntAct/BioGRID) [PMID 28514442, 33961781]; TMEM17 (IntAct/BioGRID) [PMID 26638075]; TMEM216 (IntAct/BioGRID) [PMID 26638075]; TREX1 (IntAct/BioGRID) [PMID 32296183]; TRIM25 (BioGRID) [PMID 29117863]; TRIM67 (BioGRID) [PMID 36215168]; XPNPEP3 (BioGRID) [PMID 33961781]; ZFPL1 (BioGRID) [PMID 34079125]; ZRANB1 (BioGRID) [PMID 35944360].